Organism: Homo sapiens
Source: Rat Genome Database disease ontology annotations
Evidence codes: IAGP association of genotype and phenotype

Genes annotated directly (1):
- KL (klotho): IAGP from ClinVar; IAGP from OMIM; IAGP from ClinVar PMID:17710231; 2 more

Disease: Hyperphosphatemic Familial Tumoral Calcinosis 3
A rare autosomal recessive metabolic disorder characterized by the progressive deposition of basic calcium phosphate crystals in periarticular spaces, soft tissues, and sometimes bone. The biochemical hallmark of tumoral calcinosis is hyperphosphatemia caused by increased renal absorption of phosphate.
Identifier: DOID:9005366
Synonyms: HFTC3; KL-related condition
Parent terms: is a hyperphosphatemic familial tumoral calcinosis
